Organism: Rattus norvegicus
Source: Rat Genome Database disease ontology annotations
Evidence codes: ISO sequence orthology

Genes annotated directly (2):
- Col4a2 (collagen type IV alpha 2 chain): ISO from OMIM; ISO from ClinVar PMID:16199547
- Col4a4 (collagen type IV alpha 4 chain): ISO from ClinVar PMID:25741868

Disease: autosomal dominant brain small vessel disease 2A
A brain small vessel disease characterized by variable neurologic impairment resulting from disturbed vascular supply that leads to cerebral degeneration that has material basis in heterozygous mutation in COL4A2 on chromosome 13q34.
Identifier: DOID:0112314
Synonyms: BSVD2; Gould syndrome 2; POREN2; porencephaly 2
Parent terms: is a autosomal dominant disease; is a porencephaly; is a brain small vessel disease
